# dorso-lateral dopaminergic neuron

Organism: Drosophila melanogaster
Source: FlyBase phenotype annotations (phenotypic class, or the anatomical structure affected)

Dopaminergic neuron of the dorso-lateral cluster of the adult brain.

Genes whose perturbation gives this phenotype (3):
- dj-1beta (dj-1beta): dj-1β<ex54> PMID:23593018
- Pink1 (PTEN-induced putative kinase 1): Pink1<B9> PMID:22378780; Pink1<B9> PMID:23303188
- Sirt1 (Sirtuin 1): Sirt1<2A-7-11> PMID:22378780

Identifier: FBbt:00005132
Synonyms: dorso-lateral dopamine neuron
Parent terms: is a adult dopaminergic neuron; part of adult brain
